Organism: Homo sapiens
Source: ENCODE eCLIP, as collected in the RBP Gene Set Collection v1.0
Content: genes whose RNA carries reproducible eCLIP peaks of the protein in the named cell line

Bound RNAs (842):
RPS6KA3, SNHG29, DDX18, FOXQ1, ATP2A2, MGAT4A, YBX3, MICAL1, HAPSTR1, LRP11, ARF6, MGAT5, TMEM98, HNRNPH1, ALB, MAPKAPK2, PNISR, G3BP1, FBXO31, RNASE4, PRKAR1A, TOP1, GSN, ALKBH5, NUP153,
RHOB, IGF2R, CFI, OAZ1, EFNA1, MAN2A1, SAR1A, YWHAH, SPTBN1, CCDC93, L3HYPDH, SLC6A14, PTPN12, NIPBL, TM9SF3, DDX42, MYADM, CASC3, C2orf72, GLS, BSG, HSPD1, FST, TIA1, SF3B1,
CTNND1, HSPA5, DEK, DDX3Y, NEAT1, EDEM1, INTS11, LSM14B, PABPC1L, PRDX1, RPL23, SDC1, CNN3, SYNJ2, EIF4A1, WAC, SETD5, CTTN, STK35, TTC28, SRSF9, PAK2, PPP2R1B, SEPTIN2, C5,
PDXK, CCNL2, SDC4, MIR19A, NFAT5, SPATS2L, SOAT1, HNRNPF, ARFGEF1, UTP4, TXNDC5, C2orf42, HSPA1A, SLC47A1, ACTR2, U2SURP, CDH2, OXA1L, GLUL, CEBPB, CHD9, FZD4, BLTP2, TULP4, RHOF,
CMIP, PDPK1, GANAB, IGF2BP1, SMARCD2, LINC01089, PRNP, MYL6, PIM1, RASGRF2, NOP56, WDR20, IKBKB, TRA2B, TNFRSF21, ARPC4, APH1A, ASPH, ANP32A, MAGED1, GRB2, MAU2, FBXW2, ICAM1, SLC7A5,
LUC7L3, ECE1, NUP155, PHKA2, NARS1, CEACAM1, USP22, ADIPOR2, GPC3, LSM14A, RPN2, IRF2BP2, SLC39A7, ARL6IP1, ITPRIPL2, CD46, CDK2AP1, MALAT1, RPL27A, HNMT, STT3A, ASXL1, CHST13, RREB1, TAF1D,
SAT1, NUP210, PLOD2, SINHCAF, AGO2, SHANK2, DUSP6, RALGAPA1, SCFD1, EIF3H, SEC31A, DNMT3A, NR2F1, CCNL1, CABIN1, CDK12, HNRNPDL, PUM2, ACSL3, EPHB4, SEC23A, SLC23A2, SERPINH1, LNPEP, TNRC6B,
IDH1, SPOPL-DT, GLG1, PTPRK, PCBP1-AS1, AMPD2, GAS5, DUSP9, TGFBR2, FNDC3B, SRSF5, PDZD8, MRFAP1, PDIA4, BABAM2, TBL1XR1, ETNK1, DSP, KDELR2, SLC2A1, STX7, SLC39A1, FGFR1, COG3, ATXN2L,
SFPQ, SLC7A11, EIF2S2, MSI2, MAML2, HGD, TNFRSF10B, GDI2, STARD7, GMDS, DSG2, GPT2, ITIH3, NIFK, IFNGR1, TM9SF4, EEIG1, AUP1, PSAT1, NRIP1, SNRPB, AFP, BST2, TNFRSF1A, PCBP1,
BRD4, SETD2, CLDN12, FTX, RPS29, TFB1M, NUFIP2, MTCL2, PABIR2, MAN1A1, GABARAPL1, UTRN, GFPT1, ZNF503, PEBP1, SRSF6, AHSG, HIPK3, TMCC1, ASNS, ZIM2, FAT1, PHF2, NUP35, SNHG16,
CLTC, COLGALT2, DHRS2, ATP6V1G2-DDX39B, PSAP, RAD54L, FOXP1, FGL1, TMED10, TCF12, MKLN1, CCNY, ACAD9, GOLPH3, DDX5, LMBR1L, ZNRF1, OGT, SNHG32, NKTR, ZMYND19, ABCC5, KLF3, DDX39B, ZFR,
MIR17HG, CSNK1A1, COL27A1, DTD2, POR, FMNL2, RAB10, ATP6V1G1, TRAM2, CCDC47, WDR59, BAG4, MATN3, CCL20, BPIFB2, ITM2C, SLC5A6, TMEM123, APOH, SERINC5, RPSA, P4HB, CPNE1, AFMID, N4BP2L2,
SLC44A1, MIDN, VMP1, CFL1, TGIF1, PMM2, GOLIM4, CPD, TMED7-TICAM2, DDAH2, ANKRD52, JPT2, TMEM181, DYNLL2, SPCS3, ID3, TRIP12, ERP29, FUS, PGK1, CTNNB1, RAB18, CHD4, ORMDL1, ERMP1,
SNX5, RAD23B, HSP90AA1, CCN2, MESD, TMBIM6, SLC13A5, HMGA2, CPSF6, MBNL3, CANX, ENTR1, ZFAND1, SELENOI, TMED4, CLASRP, MDM2, RAB7A, FURIN, ROCK2, WTAP, SOX9, APP, TEX261, PRDX3,
MPC1, ANAPC7, LAPTM4B, BRD2, TRAF4, HECTD1, RAB11FIP3, TSPAN3, PCM1, SNX17, TMEM248, TTYH3, HINT1, IGFBP1, ZNF703, MCFD2, GABARAPL2, YWHAZ, PTCHD4, CSNK2B, TMED7, VASP, SNHG14, A2M, ZDHHC9,
MIR7705, SLC6A6, APOM, VHL, PDIA3, JUND, HNRNPC, AGRN, KDM7A, MAD1L1, MXD3, TRIM71, GSPT1, TFPI, HNRNPA1, SORT1, F11R, LAMP2, TCIM, KIAA2013, ITIH2, SLF2, DAGLB, TAF1C, ACTN1,
ITM2B, TNFRSF19, NEDD4L, SLC35D2, EHBP1, CBX4, SOCS7, KANK1, PABPC4, ANKUB1, HSPA1B, TPT1, CHRD, ZMPSTE24, STK24, FAM171A1, EPHA2, ACTG1, BAG6, FUCA2, IRF9, HNRNPM, LRRC3, TJP1, FKBP10,
AKR1C3, PSMB5, CREB3L2, THBS1, SRSF2, LENG8, ABCC2, EIF4B, LINC02866, PSMD4, LAMC1, SERPINA6, SEL1L, CD164, FTL, SREK1, CNN2, APOC2, FDFT1, PDIA6, CADM1, NPTN, SEC23B, IGF1R, NPEPL1,
EIF4G3, MGST1, SNORD19, RRBP1, LAMP1, RBM25, REEP5, SREBF2, TUBB, RBM6, ASMER1, TM9SF2, ANKRD11, ZFAS1, HSD17B11, SERPINE1, SOD2, RNF149, TMEM184B, CCNI, ANKRD17, DVL3, SRSF1, COLGALT1, TXNIP,
PURPL, RPL11, TRAM1, TXLNGY, ZNF37BP, BLCAP, TOMM20, ATIC, CYB5A, JMJD1C, SPCS2, SET, MIA2, GABRE, SRPK1, CALU, SLC1A2, FXR1, LDLR, EPAS1, FKBP1A, ADAM10, NID1, SDC2, RTN4,
ARCN1, SERTAD2, HNRNPA2B1, WNK1, FGB, HELZ, MGST2, ATP13A3, FMO5, MRPL45, RACK1, CAMK2N1, PXDC1, APOB, NUDT3, AGFG1, RPLP1, ATP6V0C, PCSK9, MAP4K4, AFDN, SRSF3, DPH7, USP7, MAZ,
FN1, PAH, ARGLU1, LGALS8, PRPF40A, LMAN1, MID1IP1, RRN3, MED13, LASP1, LARP1, AHSA2P, SOBP, C6orf62, ATF7IP2, CDV3, PPP1CB, LRBA, HNF4A, LGR5, CSDE1, TMEM59, CPT1A, UBR4, WSB1,
CAND1, ARF4, Y_RNA, CLDN1, PERP, SLC2A4RG, SURF4, BLOC1S5-TXNDC5, C5orf15, RSRP1, TNS3, SEC61A1, DHCR24, MINPP1, RETREG2, F2, CALR, RBPJ, HSP90B1, TMX2, SF1, ARPC4-TTLL3, FGA, HIF1A, UBR2,
TAOK2, SLC7A1, NUCKS1, NUCLEOLIN, MARS1, P4HA1, SND1, EFCAB13-DT, ZFP36L1, CTSC, AHSA1, WDR43, ORMDL3, MRPL45P2, GK, UBAC2, PGC, ATP8B2, NORAD, CKAP4, CST3, SRP54, SUN2, TM4SF1, SCD,
PFN2, SRSF4, SON, FGFR3, SHMT2, SNRPD3, OAF, NR1H4, PSME1, RAD21, FKBP9, SF3B3, MAT2A, RAB24, ZBED1, PHAF1, LAPTM4A, SELENOP, LTB4R, ZNF207, MEX3C, ETS2, RMND5A, TIAL1, TXNRD1,
CHD2, WDR45, ZBTB1, NFE2L1, SLC16A1, TGFBR3, COX6A1, IL6ST, YAP1, GID8, PIP5K1A, FZD5, STARD3, SMARCA1, DAZAP1, PDF, SRRM2, SLC38A2, PTGES3, CPE, BAX, VEGFA, LYZ, B2M, ARF5,
BTG1, GPATCH8, SSR1, DLK1, C2orf68, KIF5B, FGG, CHKA, LRRFIP1, SUN1, MANF, PNN, RPS14, EIF1, RBBP4, ITPR2, DDX6, CCT7, UGDH, JOSD1, AKR1C1, IARS1, COG8, TFRC, SLC3A2,
HNRNPK, PTP4A1, ACSL4, NUP43, LIPA, DHRSX, DDOST, MSMO1, IFRD1, RBP4, NR1D2, ERF, CDC50A, ARID3A, ARIH2, GNL3, LRPPRC, JAG1, CCDC82, WDR26, NKD1, PPP1CA, SP3, EIF4G1, RAB1A,
H1-0, GNAS, ERRFI1, QKI, ZBTB20, SLC29A3, PCYT2, ANKRD10, RELN, SERINC1, SENP3-EIF4A1, SERPINF2, TSPAN9, UBFD1, AKR1A1, ACOX1, AZIN1, PEG10, INSIG2, CLSTN1, PPIF, ADGRG6, FUBP1, SPP1, ARPP19,
LRRC41, AXIN2, GATAD2A, COPG1, PEG3, CASC19, CTSB, UBL5, MIRLET7A1HG, PSMA7, ZNF518A, LRP6, PHF1, B4GALT5, SMOC1, SOX5, XBP1, PCBP2, CREBBP, ETV5, APLP2, STX16-NPEPL1, NAA50, HLF, CDKN1B,
MBNL2, SLC25A39, SCN9A, CXCL16, SH3PXD2A, EML4, DEPP1, LY6G5B, MCL1, NHSL1, ZFHX3, MARCHF6, ERO1A, LTV1, CDS2, ENPP1, ACSL5, DGCR2, HDAC1, ATP1B1, CERS2, SPDYA, ZNF638, STOM, SLC12A4,
B4GALT1, YARS1, ZKSCAN8, CRIM1, SLC39A14, SBF1, TGIF2, MAGT1, PSME2, HNRNPA3, FBXO9, FANCA, PABPC1, DAG1, ADAM9, ADNP, MAL2, SERINC3, IGF2, STRN3, BCL6, TMED2, NCOA3, THOC2, ABCC1,
SMOX, MMP15, HAGH, ELL2, ZDHHC17, RPS10-NUDT3, TPM4, GSR, RBM39, ITGA2, CLIC1, CALM2, GLB1, KDELR1, TGIF2-RAB5IF, PHF10, TRAPPC12, PFN1, TMT1A, HNRNPLL, FSCN3, SRSF11, ACTB, RAB14, VAPA,
TLE5, TRIB1, MMD, DDX21, PPP3R1, HNRNPL, DDX17, ELP1, GGCX, APOC4-APOC2, CNP, TGOLN2, ARF1, AGT, HNRNPA0, UXS1, DHRS3

RNA-binding protein and cell line: TIA1 HepG2
